Disease: Tremor, Neonatal
Species: Homo sapiens
Database: DisGeNET, all sources
UMLS: C0235843
Class: Sign or Symptom

Score 0.3 or more (9):
ACHE, ADORA2A, ADRB2, ATP7A, CHRM4, CYP2D6, HTR1A, SCN8A, TRH
